Organism: Mus musculus
Source: miEAA, miRPathDB KEGG mature

microRNAs (28):
- mmu-miR-1194
- mmu-miR-122-5p
- mmu-miR-1224-5p
- mmu-miR-126a-5p
- mmu-miR-148a-3p
- mmu-miR-148b-3p
- mmu-miR-152-3p
- mmu-miR-181b-5p
- mmu-miR-181c-5p
- mmu-miR-181d-5p
- mmu-miR-1960
- mmu-miR-291a-3p
- mmu-miR-294-3p
- mmu-miR-295-3p
- mmu-miR-302a-3p
- mmu-miR-302b-3p
- mmu-miR-302d-3p
- mmu-miR-3058-5p
- mmu-miR-3077-3p
- mmu-miR-3106-5p
- mmu-miR-3471
- mmu-miR-3475-3p
- mmu-miR-378a-3p
- mmu-miR-493-3p
- mmu-miR-509-5p
- mmu-miR-5114
- mmu-miR-5133
- mmu-miR-712-5p

microRNA set: Graft-versus-host disease
